Organism: Xenopus laevis
Source: Alliance of Genome Resources disease annotations
Evidence codes: IEA electronic annotation

Associated genes (4):
- sox2.L (SRY-box 2 L homeolog): implicated via orthology, IEA based on SOX2 (Hsa)
- sox2.S (SRY-box 2 S homeolog): implicated via orthology, IEA based on SOX2 (Hsa)
- tp53.L (tumor protein p53 L homeolog): implicated via orthology, IEA based on TP53 (Hsa)
- tp53.S (tumor protein p53 S homeolog): implicated via orthology, IEA based on TP53 (Hsa)

Further genes annotated to more specific terms (9):
clu.L, fas.S, gpx3.L, gpx3.S, prdm1.L, prdm1.S, smarcb1.L, smarcb1.S, stat3.L

Disease: nasal cavity cancer
A respiratory system cancer that is located in the nasal cavity.
Identifier: DOID:10811
Synonyms: malignant neoplasm of nasal cavities; malignant tumor of the nasal cavity
Parent terms: is a respiratory system cancer; is a nasal cavity disease; is a Sinonasal Neoplasms
Child terms with annotated genes: nasal type extranodal NK/T-cell lymphoma (6); nasal cavity carcinoma (3)
